Set: caudal group of intralaminar nuclei, right
Species: Homo sapiens
Database: Harmonizome dataset Allen Brain Atlas Adult Human Brain Tissue Gene Expression Profiles
Set type: tissue
Association: gene-tissue associations by differential expression of gene across tissues
Measurement: gene expression by microarray

High expression (679):
CYP27C1, MATN3, ZNF423, SERPINI1, PDCD1, DKK2, SEZ6L, FUT8-AS1, CBLN4, STARD4, GADD45A, PRSS23, LMO1, FZD5, ZAP70, TMEM132C, AKAP7, ZNF710, FZD4, TMOD3, FIBCD1, RBBP9, SESTD1, ADAMTSL1, LRRN1,
NBPF8, COL6A5, NBPF10, NAP1L3, CTXN3, MACIR, GAP43, FOXP2, SLC35D1, FAM215A, ADRA2B, TAF11, SPINK2, CALML3, ABCD3, INHBA, OVOS1P, DAP, MEGF9, NMU, CBLN2, DERA, PRSS57, NHSL2, NXPH1,
FZD10-AS1, RBPMS2, ADM, FZD9, LYPD6, MTOR, RDH11, CYP24A1, GUCY1A1, ARFGAP2, SYT9, OOEP, GNG12, FUT8, EGFLAM, ADAM19, TRPC2, GLI3, TBK1, TP53I3, DSEL, HSPH1, CEP70, ADGRG1, KIAA1217,
HMCN1, KRTAP19-4, CST3, NPR1, GRIK1, SLC25A48, SPON1, DPYS, ICAM3, BPNT2, SVIL, SAMD5, B3GLCT, SLURP1, NOTCH2, ME3, WNT2, RSPO3, ASCL2, SAR1A, OR10A4, UXS1, DEFA5, LOC650157, TCF7L2,
LINC03042, ASRGL1, GALR1, TMEM131, PCED1A, EPHA8, RGS8, ARHGAP27P1, VAMP2, LOC400750, LSM11, LEF1, ITGA6, CXCL5, ARHGAP18, SH3KBP1, LOC392196, UPRT, GDF10, SOCS6, OR7E91P, TMEM215, ASIC2, RHOBTB1, LOC646719,
FAR2, TMEM50B, PTDSS2, OLFM2, RAD17, CDYL, SNX7, SNRPGP15, BLZF1, OR2T12, SPSB4, SLC5A6, PRKCQ, SUSD4, CD226, IL22RA2, BTBD19, DCHS2, CYREN, COLEC10, TMEM179, CANT1, SYT11, NCSTN, LCNL1,
EBI3, KIF26B, CFAP58, GABBR1, TDRD7, ITGA8, CST2, HOXC5, WNT3, NKD1, KCNK2, ABTB3, LOC440181, SLC8A3, ACSS1, CPNE7, PARP8, ASTN2, AMOT, DMRTA1, THOC6, GSG1L, QRFPR, HCN3, MARCHF3,
PDE5A, BIN1, RGS16, AMER2, PSKH2, NEXN, SLC14A1, CIROZ, GPR83, CACNA2D3, ZNF438, SDS, AMOTL1, STARD7, MAMDC2, WFDC5, LRP4, SOX13, FLT3LG, SULF1, ITSN2, HMX1, FDXACB1, TFCP2L1, NTNG1,
NECTIN2, RIPOR3, RNF220, SASH1, ASB10, TLE1, TRIM49B, GAL, GPR78, ATP2C1, QRFP, ZHX2, SDC4, PGAP4, PEBP4, ATAD2, NTAQ1, PFKL, DERL1, KRT13, ICAM4, HPR, TMED10P1, DLEU7, LOC100129781,
ARHGAP1, PALM2AKAP2, DAPL1, PIK3CD, SHH, USP30-AS1, C9orf43, RASSF3, ADGRG6, OR10A2, CFL1, KLK12, APBA1, SNX5, FLJ13224, HUS1B, WLS, PAWR, SRM, TMEM214, ARID5B, AQP6, CA12, CTIF, BIRC2,
HHIP-AS1, OR4A15, BICRA, TMEM41A, TAFA4, PTPN3, CDPF1, TNFAIP6, CUEDC1, ELOVL6, FAM20A, RPE65, ENPP7, PLXNB1, CCN4, ZNF114, DHX34, SHOX2, LYPD6B, RASL12, TLCD5, SEMA3E, F11, NUF2, GRID1,
B3GNT7, OR8H3, LHFPL3, SMAP1, FAM182B, CYB561A3, OPN1MW, ALDH4A1, FGA, MIMS2, CHRNA4, UBTD1, NBPF3, C2orf72, LOC149351, CARD11, EPHX1, ELAPOR2, RDH12, ACOT9, S100A5, DIPK1C, RSU1, ADGRL3, CELF2,
LINC00923, ZNF407-AS1, RPS26, TNFRSF19, SAA1, KCNA5, KCNJ14, SLC24A3, ANKS1A, GALNTL6, BACH1, SPATA22, LRIG1, TMEM100, OGFRL1, ASIC1, GPC6, LRRC15, UGT1A9, STAM, DIRAS3, LRIG3, KLHL41, OXLD1, PPFIBP1,
TMBIM6, ATXN1L, LRRC55, B4GALT6, SERF1B, CCBE1, DDX18, CNKSR3, TNFRSF11B, RAB3B, CLMN, MAPK15, MYOM1, RCBTB1, FAM114A1, NOTCH2NLA, RAMP2, LPAR1, GJB6, TP73, ADCY8, OR2H2, TMEM229A, RAB4A, OAS2,
GOLIM4, SACK1E, MYO1B, TNC, ERO1B, IDH1, AKIP1, SMOX, CEACAM22P, AGPAT3, SLC43A1, TNS2, PPP1R11, FADS2, AGPAT2, EOLA2-DT, FAM43B, TEKTL1, S100A16, TAS2R60, GPR37, MIR4435-2HG, VARS1, MED12L, MIPEP,
TAX1BP3, ZNF608, HSPB2, PAX9, SERPINE2, RILPL1, SLC39A9, LOC643438, ERAP1, MIMS1, LIPN, PANX1, UBL4B, SLC2A4, STXBP6, LHX9, PITPNC1, OVOL3, STK24, MOCS3, SUSD2, AR, ROBO1, CD81, INHBE,
DERL3, ATP1B4, MESP2, CXCL11, KIRREL1, PLA2G4D, FUCA2, HELZ2, GPSM2, SOX14, SEMA4B, EHMT1, CDADC1, DCBLD1, RGS3, S1PR1, GALM, RGP1, PRSS42P, OR10A5, RTL9, GRAMD2A, ORAI1, MANEA, PSME3IP1,
EIF3H, B3GAT2, PTPRU, FOXB2, EYA1, RNF141, ST8SIA6, PDK3, EXTL2, CASP7, TCF7, VANGL1, TMX1, KAT2B, CETN4P, WNT2B, EMB, ZNF624, ADAM21, ABHD11, MTTP, NDRG2, MGC16025, USP17L8, SLC39A11,
LOC100129455, PLAC8, PSMA7, ADAMTS14, LINC01548, LOC341378, STRN3, KLRC4, CD9, PLOD1, LOC100132831, ASPG, QARS, KRTAP19-5, RGS17, GALNT14, FOXI3, MEGF10, CDX1, SCML2, CST5, OR10W1, HSBP1, BTBD17, PFKFB2,
DMBX1, STUM, GART, DHH, AGT, ALKBH6, CPLX3, COX8C, HINT2, C1QTNF8, RENBP, SHC1, PSD2, NEO1, ANKRD27, CR1, ZEB1, LRRTM2, CENPN, ABCA1, TMEM123, IPO4, CD82, NT5E, SYNDIG1L,
SCP2, LUZP2, CASK, CD8B, ACP6, ITGA5, FZD10, COPE, HTR7, XRCC6P5, D2HGDH, OR7G1, MYRF-AS1, TRIP12, BAGE3, GRIN2D, SLC18B1, GABRP, ZNF812P, ACTG1P4, NFASC, CYTOR, TINCR, ZKSCAN1, LGI4,
INPP4B, PCOLCE2, TMEM95, SDC3, OR2A2, PHACTR2, UROS, FAM181A, HEBP2, OR2A14, ATP11C, GPR17, USP5, P2RY2, PDCL3P4, ACSS3, TMEM158, KCNA6, CAPN13, OLIG2, GCLC, NIPSNAP2, BAALC, IGSF9, RAB5B,
TIMP3, ZNF252P, CKM, GCSH, ARPC3P3, TMCC3, SESN3, RARRES2, OLMALINC, HVCN1, RAX, ALDH7A1, ZNF385A, TSLIG2, ABCD1, S100A13, OTUB2, LOC344967, GGTA1P, KTN1-AS1, DR1, NSMCE1, OR1D5, IGFBP3, SLX9P1,
HOXB7, ARHGEF11, DPP3, RAP1GDS1, ZFP41, NLGN4X, RIPPLY1, SLC30A10, TST, GRB14, VPS9D1, SPHAR, GRAMD2B, ZNF341, ALDH6A1, GPX8, CCDC88C, LASP1, BATF2, TMEM101, RIMS3, SLC22A11, BMPR2, OMG, CTRB1,
VOPP1, PPARA, FGF13, ZNF396, CACNA1F, SLC22A15, KRT15, HCG9, B4GALT2, ANXA3, CHST2, MASP1, NEU2, DBI, PAPPA, HPD, RAP2C, C20orf144, MAFK, CINP, TOP1MT, FCHSD2, RBMY1A1, CIMAP1A, RBP1,
IL21R, PGK2, RER1, CCDC71L, MAP4, SLC38A2, PROX1, NAMPT, REXO1, CYBC1, MED29, TNFSF14, COL25A1, SHOX, PSAT1, KIAA1958, PROM1, LOC342541, OC90, CACNA1G, SGCE, ZBED3, CSAG4, QPCT, SLC8A1,
NAT8B, PPIB, ATP1A2, SCARF1, FADS1, CRABP1, BIRC3, LOC100130746, ANGPTL6, SH3BP4, IRS2, SERPINI2, ANKRD40, CSF2RB, ZFHX3, APOBEC3B, TAFA5, RAB3C, EZR, PLA2G5, GASK1B, NPL, NTN3, FST, TPPP,
SLC22A1, SLC44A2, TUBG1, IFI44L

Low expression (783):
FAM78B, SPIN3, IFT172, SFI1, LOC100049716, ARMCX4, PIP5K1B, MYO7A, LRRC56, C2orf15, ORC4, MYCL, GPNMB, C17orf107, FANCM, LINC01341, SLC25A3, MED20, ACR, PIAS1, TLE6, IRS1, MAP3K21, TTC21B, WDPCP,
PTGDR, ST7, MCM4, C1orf220, TRIM52, KNTC1, TENT4A, CALHM6, AFAP1, PLEKHO1, TDRD1, B3GALT1, FCAMR, PABIR2, CRYGS, KLHL28, SIPA1L1, GTF2H5, SS18L1, ABHD10, SERPINB10, KRTAP12-1, TRMT6, POU2F3, ZRANB2,
RASSF7, SYN3, C8orf34, MPP7, ARL9, TRERF1, SIAH3, MTIF3, RABL2A, SNHG28, RPS6KA6, HELQ, HAPLN1, COX19, OR6N1, EIF4E3, RAE1, ARMCX5, NR3C2, GCHFR, IL27RA, UNC45A, P3H1, LOC727916, INTS8,
ZNF876P, ZNF101, STAC2, LOC100240734, GUCY2F, PDK1, RBFA, KCNN2, E2F6, VNN2, GTF2B, MKNK1, KLRA1P, FBXL12, DESI2, SETDB2, ZNF318, FOSL1, KRT83, CLEC4G, RNASE2CP, PTTG3P, FBXL17, PDPK1, ZMYND10,
FANCD2, LOC100129138, CD8A, PEG10, AP1AR, CYB5D1, TBC1D28, PRMT9, TAMM41, MCF2L-AS1, CCHCR1, INTS10, DDX27, TRIM11, ZNF280C, ARRB2, NUPR2, PDSS1, UNC13B, CYP2E1, R3HCC1L, LOC100286946, DIAPH1, FBXW10B, OTULINL,
AFG2B, BRD4, GALNT3, IL11, SYF2, ZRANB1, NOM1, BAIAP2-DT, RINL, DTL, RBM8A, LMNB1, STARD5, LRRFIP1, VLDLR, DGKD, NBEA, CYTH3, FAM228A, USP46-DT, ZNF461, NOS1, TACC2, NAAA, RYR2,
TBC1D24, PDE3B, KSR2, GSTA1, LTA4H, CENATAC, NRG4, LOC100294362, NSFP1, ZNF506, XAGE3, RFC3, TBC1D32, HSD17B13, MPPED2, OTUD3, SLC35F3, SEPTIN7P9, IDE, GGA2, MTFR1L, NPIPB8, SLC25A30, SAAL1, OR8G2P,
CHIC2, TEX10, EMC3-AS1, PTX3, NARS2, LOC100288367, CUL4B, VPS39, CCNO, MAGOH, COG1, ERLEC1P1, IKBKG, THSD7A, NPIPB5, CCDC89, SLC37A1, NDST3, PALM3, POLE3, AP4B1, WDR62, CTAGE4, MCM8, FFAR3,
INTS4P2, MADCAM1, LAGE3P1, WDR82, STAMBPL1, USP10, ARHGAP33, LOC728613, MIS18A, C8orf48, PTPN18, HYDIN, TSLIG3C, CNR1, MMP16, SLC35A1, TTC21A, CERKL, ASH1L, TM6SF1, YARS2, PDXDC1, TSG101, LOC400684, LOC100132261,
RBBP8, DCPH1, CHCHD7, PHACTR1, ATF7IP2, CBFA2T3, MTRF1, WRN, RBM26, GPATCH8, PAFAH1B3, LYST, ODF2L, HBE1, CCL25, KLF3-AS1, ARL5B, LINC03124, DSN1, TLCD2, EXOC3-AS1, NAB1, C2orf42, DNAJC28, DNAJC27,
STK31, FASTKD3, TAF1D, ZNF597, ZWILCH, ZSCAN1, LOC730098, PIP4K2C, ANKRD7, LNP1, SLC9A8, LOC646903, EFR3B, CD6, CA1, EIF4A1P6, DCUN1D2, SULT1A2, CTSE, LOC646548, TTC39C, ZNF273, BMP3, ZNF79, RPL23AP64,
ALG9, OR9Q1, ZNF611, MYRIP, NAT10, XXYLT1, LOC729409, CARS2, UBASH3B, PRKG1, EIF4A1, LIG1, GTF3C2, CNPY4, RIT2, CD200R1, HOXB6, EZH2, MPP3, NNAT, CATSPERQ, ELF2, PORCN, EAF2, TEKT2,
THYN1, EGR4, CNIH4, RSL1D1, DUXA, PRPF4, MYLK4, MTCL1, NPM2, TRAF3, DPY19L2P4, TWF2, EIF3L, TAF7, SUMO4, EMC9, KIF16B, CATSPER2P1, GTPBP2, ZC3H12D, MST1P2, CALML4, MSMP, HAX1, IGFBP4,
HDX, ZNF418, NIFK, FRG1, AKR1E2, MEF2D, NUP205, RASGEF1A, WHAMM, TGM1, RECQL4, CARD9, AIM2, TNNC2, CATSPER2, AS3MT, PIGB, KLHL14, CCSER1, OSCAR, YY2, FOSL2, RAD54L, ANKRD23, COL19A1,
FAM86DP, P3H3, TMEM178A, DGKA, LAMP5, ITGA7, ZNF776, ITPKC, LOC644662, ALAS1, RSPH10B, ODC1, UBAP1L, MEIOB, IFT25, EDEM1, GON4L, RNFT1, CNOT6L, AOC2, SNHG15, SCX, LOC114224, MATK, PTPN2,
SYCP2, SNRPD2P1, USO1, NOXA1, RPSAP15, TAF4, TRAPPC2B, NAA35, ANKRD28, NTRK3, PPHLN1, PROKR2, SLC35F4, RASA2, COMMD3, DAB2IP, LRRC37B, ZNF26, KDM1A, RUNDC1, MEPCE, DNAJC2, TMEM191C, SULT1A3, YPEL5,
FBXO16, NRM, WDR97, PMM2, ORC5, KPNA5, C8orf44, WDHD1, RABGAP1, IL37, RSAD1, STRADA, ZMYM6, DPY19L2, SMIM8, SLC7A4, MYO5C, ZNHIT6, LYSMD3, PDHA1, RPS6KB1, SEL1L2, U2SURP, LOC283788, BBS1,
CALML6, TTC13, RFC5, IGHMBP2, DUSP14, SETD4, KLRB1, ERCC5, CSNK1G1, C1QTNF7, PKNOX2, MIA2, GALNT1, SCAF4, EPHA5, KCNT2, BLOC1S5, CSRNP2, RPAIN, HSPBAP1, EP400, SSTR2, MAGEE2, CFP, ZNF777,
SPTB, LOC731157, NFX1, KDM5B, TSLIG1, SIN3A, NDUFC1, INTS9, VCAN, WHAMMP3, RIOX1, MRPS18A, ARHGAP4, KCNH1, CYP26B1, ZNF697, MAGEC1, ZBED11, PCDHB12, EXO1, CDC6, BICDL2, SNHG12, NEURL1, APAF1,
PPP1R13B, LOXL3, SYT12, BAIAP2, PEX11B, GRPR, ATP5MC1, NPIPB15, GMCL1, ZFAT, CNGA3, ZBED4, VAPA, LOC100287869, LOC100289026, GEN1, PPIL2, TTLL5, CDKN3, EBAG9, CRLF1, RANBP2, GNPDA2, FAABTP, HERC4,
PUS7L, FUT1, C1QL4, TLE2, TMEM39B, NOVA1, TXNL4B, HMGB2, MAP2K5, PARPBP, USP28, CHKB, GPR31, ABCB6, GJD4, ZNF165, FBXO21, CYP26A1, ZNF670, MEIG1, MAIP1, TRAPPC2, OR4K1, SNX27, IL17C,
TPD52L2, NBN, SFXN4, STIM2, ZNG1E, CPVL, TMEM191A, ABCC8, NOP2, AKR7A2P1, TMEM185A, TYW1, CCDC181, ABCC5, TCF19, LOC389332, ZBTB11, ARMH1, MBLAC2, NFYA, TBX1, TAF5, PDXDC2P, ARHGAP9, MTR,
DACH1, KIF22, KRTAP5-AS1, OSTN, KIAA0753, BOD1, PPOX, NFYC, FLJ38668, NSUN5, MRNIP, NDUFA7, XPO5, SARM1, TDH, CDK13, MAP2K6, DNAJC30, STK11IP, DLG2, PLAA, LOC643201, DTX4, ZIM2, ZC3H12B,
COQ4, FGD6, UIMC1, CTH, LRRC42, MGC16142, RPL7A, NKTR, LGALS13, INAFM1, PABPC1L, LOC100134173, PRRT4, GRB2, HDDC2, FAM13A, RBP5, PCSK4, KRTAP4-8, TMEM243, NCKIPSD, VLDLR-AS1, RALGPS2, SEC61G, EPC2,
HMCES, TMEM74B, ZNF497, SEC31A, UBE2G2, MTERF4, ZNF407, ZSCAN26, RPS6KA3, KLHL18, DGUOK, OR2Y1, ZNF575, SSBP3, NMRK1, MFF, NDUFA5, CLSTN2, PCDHB7, ZNF836, PABPN1, TRMT44, EIF1B, FNDC4, REX1BD,
MBL1P, PCNT, SUSD6, MACF1, NEIL1, DNASE1, BIN3, HOXB2, ZNF343, AP1S2, SURF2, LOC729164, CACNA2D2, PDIA5, LOC644189, WASH3P, LINC01560, GTF3C4, PNO1, DPM1, CCER2, SLC25A37, LDAF1, MAP1LC3A, WASF3,
LYN, DNAJC7, UNC5D, PTTG1, STEAP2, POLD1, MOV10L1, DAAM1, NEIL2, TMEM74, HACE1, KNSTRN, DGKB, LOC441728, PPARGC1B, RTEL1, RPSAP52, APOL2, AKT2, ESYT2, KBTBD11, DHDH, C18orf15, FCRLB, PPP3CA-DT,
RPL27, CCDC138, SYCE1, TRDN, ACD, ANXA7, TRMT1L, PIP4P2, ARL4A, ATP5MJ, KCNN4, FOXP4, PLA2G3, LRRC37BP1, KIF20B, PHYHIP, RRP15, PAPPA2, FBXO25, POLD3, GMCL2, PRPF40B, GK, ZNF534, TBC1D23,
LOC729458, LIN7B, FBXO38, DTNB, TMEM70, INHA, LOC100128239, BLMH, JMY, E4F1, PHTF2, PASK, CACNA1I, ING2, RANBP1, EIF4ENIF1, TBP, PLCG1, TCAM1P, CAMKK1, CHRDL2, SAXO2, MRPL38, ADGRV1, MRPS26,
ANKS6, ADAM22, KAZN, CFAP184, PRKCZ, TNFSF13B, PANX2, CDO1, BRICD5, EIF1AD, MNS1, DONSON, NDUFC2, JMJD7, BOLA3, ATP2B3, SNCA, TMOD4, CUL3, ODAD1, UCHL5, LARP1B, SQSTM1, IQCB1, DGKG,
TARBP1, BCL2L11, KIF24, LOC100129321, TSTD1, ULK3, CASP6, SNED1, EDF1, CD177, MPHOSPH6, PRPF19, TOP3A, RBBP7, RPS6KA2, CDC23, PSMG4, ZDHHC8BP, LOC154761, NAA11, ATG4B, CPN2, CNBP, KLHL26, MLLT10,
SULT1A4, KPNA6, NPTX1, SLC22A14, TCTN2, TDRP, SLC25A26, MCOLN3
